Set: rpl-3
Species: Caenorhabditis elegans
Database: WormEnrichr library PPI Hubs BioGRID 2018
Set type: interaction partners of the named gene

Genes (9):
zyg-1, hrpk-1, apc-2, slfl-5, cyp-31A2, osgn-1, Y106G6H.14, aap-1, idpb-2
